GO term: centromeric DNA binding
Species: Homo sapiens
Database: Gene Ontology annotations
Description: Binding to a centromere, a region of chromosome where the spindle fibers attach during mitosis and meiosis.
Identifier: GO:0019237
Synonyms: centromere binding
Parent terms: is a sequence-specific double-stranded DNA binding
Aspect: molecular function
Evidence codes: IBA biological aspect of ancestor; IC inferred by curator; IDA direct assay; IEA electronic annotation; TAS traceable author statement

Genes annotated directly (6):
- CENPB (centromere protein B): enables, IC PMID:11682612
- CENPC (centromere protein C): enables, IEA; IBA
- KIF2C (kinesin family member 2C): enables, TAS PMID:9434124
- MLH3 (mutL homolog 3): enables, IBA
- MSH2 (mutS homolog 2): enables, IEA
- ZW10 (zw10 kinetochore protein): enables, TAS PMID:9700164

Complexes and other annotated entities (1):
- Chromosomal passenger complex, AURKB variant: enables, IDA PMID:16760428
